Gene list: stemi
Species: Homo sapiens
Database: Harmonizome dataset GeneRIF Biological Term Annotations
Set type: biological term
Association: gene-biological term associations from literature-supported statements describing functions of genes
Measurement: association by literature curation

Genes (32):
- AGT (angiotensinogen)
- AGTR1 (angiotensin II receptor type 1)
- AHSG (alpha 2-HS glycoprotein)
- CHI3L1 (chitinase 3 like 1)
- CRP (C-reactive protein)
- CST3 (cystatin C)
- CXCL12 (C-X-C motif chemokine ligand 12)
- FAS (Fas cell surface death receptor)
- HBA1 (hemoglobin subunit alpha 1)
- HMGB1 (high mobility group box 1)
- IL10 (interleukin 10)
- IL33 (interleukin 33)
- IL6 (interleukin 6)
- LCN2 (lipocalin 2)
- MTHFR (methylenetetrahydrofolate reductase)
- NAMPT (nicotinamide phosphoribosyltransferase)
- NPPB (natriuretic peptide B)
- P2RY12 (purinergic receptor P2Y12)
- PPARGC1A (PPARG coactivator 1 alpha)
- PRF1 (perforin 1)
- PROC (protein C, inactivator of coagulation factors Va and VIIIa)
- PROCR (protein C receptor)
- PROM1 (prominin 1)
- PTX3 (pentraxin 3)
- S100A9 (S100 calcium binding protein A9)
- SERPINE1 (serpin family E member 1)
- SPP1 (secreted phosphoprotein 1)
- ST2 (suppression of tumorigenicity 2)
- TF (transferrin)
- TNF (tumor necrosis factor)
- TNFRSF11B (TNF receptor superfamily member 11b)
- VASP (vasodilator stimulated phosphoprotein)
